Balaenoptera acutorostrata scammoni: curated Gene Ontology annotations
Source: UniProt-GOA
Evidence codes: ISS sequence or structural similarity

N-acylsphingosine amidohydrolase activity (molecular function, GO:0017040)
- ASAH1 (Acid ceramidase): enables, ISS

heparan sulfate proteoglycan binding (molecular function, GO:0043395)
- APOE (Apolipoprotein E): enables, ISS

heparin binding (molecular function, GO:0008201)
- APOE: enables, ISS

identical protein binding (molecular function, GO:0042802)
- APOE: enables, ISS

low-density lipoprotein particle receptor binding (molecular function, GO:0050750)
- APOE: enables, ISS

protein homodimerization activity (molecular function, GO:0042803)
- APOA1 (Apolipoprotein A-I): enables, ISS

extracellular exosome (cellular component, GO:0070062)
- APOE: located in, ISS

extracellular matrix (cellular component, GO:0031012)
- APOE: located in, ISS

extracellular region (cellular component, GO:0005576)
- APOE: located in, ISS
- ASAH1: located in, ISS

extracellular vesicle (cellular component, GO:1903561)
- APOE: located in, ISS

high-density lipoprotein particle (cellular component, GO:0034364)
- APOE: part of, ISS

intermediate-density lipoprotein particle (cellular component, GO:0034363)
- APOE: part of, ISS

low-density lipoprotein particle (cellular component, GO:0034362)
- APOE: part of, ISS

lysosome (cellular component, GO:0005764)
- ASAH1: located in, ISS

multivesicular body, internal vesicle (cellular component, GO:0097487)
- APOE: located in, ISS

very-low-density lipoprotein particle (cellular component, GO:0034361)
- APOE: part of, ISS

cholesterol efflux (biological process, GO:0033344)
- APOE: involved in, ISS

chylomicron remnant clearance (biological process, GO:0034382)
- APOE: involved in, ISS

high-density lipoprotein particle assembly (biological process, GO:0034380)
- APOE: involved in, ISS

intermediate-density lipoprotein particle clearance (biological process, GO:0071831)
- APOE: involved in, ISS

lipoprotein biosynthetic process (biological process, GO:0042158)
- APOE: involved in, ISS

melanosome organization (biological process, GO:0032438)
- APOE: involved in, ISS

positive regulation of cholesterol efflux (biological process, GO:0010875)
- APOA1: involved in, ISS

positive regulation of phagocytosis (biological process, GO:0050766)
- APOA1: involved in, ISS

positive regulation of phospholipid efflux (biological process, GO:1902995)
- APOA1: involved in, ISS

protein stabilization (biological process, GO:0050821)
- APOA1: involved in, ISS

triglyceride-rich lipoprotein particle clearance (biological process, GO:0071830)
- APOE: involved in, ISS

very-low-density lipoprotein particle clearance (biological process, GO:0034447)
- APOE: involved in, ISS
